ubiquitin-like modifier activating enzyme activity
Arabidopsis thaliana, Gene Ontology annotations

Catalysis of the activation of small proteins, such as ubiquitin or ubiquitin-like proteins, through the formation of an ATP-dependent high-energy thiolester bond.

Identifier: GO:0008641
Parent terms: is a ligase activity, forming carbon-sulfur bonds; is a catalytic activity, acting on a protein; is a ATP-dependent activity
Child terms with annotated genes: ubiquitin activating enzyme activity (3); Atg12 activating enzyme activity (1); Atg8 activating enzyme activity (3); NEDD8 activating enzyme activity (3); SUMO activating enzyme activity (3); URM1 activating enzyme activity (1); UFM1 activating enzyme activity (1)
Aspect: molecular function
Evidence codes: IDA direct assay; IEA electronic annotation

Genes annotated directly (2):
- ECR1 (E1 C-terminal related 1): enables, IDA PMID:9624055; IEA
- AXR1 (NAD(P)-binding Rossmann-fold superfamily protein): enables, IDA PMID:9624055; IEA

Genes annotated directly: enables, IEA (11):
- UBA1 (ubiquitin-activating enzyme 1)
- AT3G25880 (NAD(P)-binding Rossmann-fold superfamily protein)
- SAE1B
- UBA 2 (ubiquitin activating enzyme 2)
- APG7 (ThiF family protein)
- AT5G37530 (NAD(P)-binding Rossmann-fold superfamily protein)
- SAE2 (SUMO-activating enzyme 2)
- CNX5 (co-factor for nitrate, reductase and xanthine dehydrogenase 5)
- SAE1A (SUMO-activating enzyme 1A)
- AXL (AXR1-like protein)
- AT1G05350 (NAD(P)-binding Rossmann-fold superfamily protein)

Further genes annotated to more specific terms (3):
- ATG10 (autophagocytosis-associated family protein)
- APG8A (Ubiquitin-like superfamily protein)
- APG8H (Ubiquitin-like superfamily protein)
